Organism: Rattus norvegicus
Source: Gene Ontology annotations
Aspect: biological process
Evidence codes: ISO sequence orthology; ISS sequence or structural similarity

Genes annotated directly (1):
- Wt1 (WT1 transcription factor): involved in, ISS; ISO

GO term: positive regulation of metanephric ureteric bud development
Any process that activates or increases the frequency, rate or extent of metanephric ureteric bud development.
Identifier: GO:2001076
Parent terms: is a positive regulation of developmental process; is a regulation of metanephric ureteric bud development
Regulates: positively regulates metanephric part of ureteric bud development
